microRNA set: GO0002009 morphogenesis of an epithelium
Species: Homo sapiens
Database: miEAA, miRWalk GO mature

microRNAs (26):
- hsa-miR-1-3p
- hsa-miR-124-3p
- hsa-miR-125b-5p
- hsa-miR-130b-5p
- hsa-miR-146a-5p
- hsa-miR-16-5p
- hsa-miR-183-5p
- hsa-miR-196a-5p
- hsa-miR-21-5p
- hsa-miR-222-3p
- hsa-miR-26a-5p
- hsa-miR-26b-5p
- hsa-miR-29c-3p
- hsa-miR-30a-5p
- hsa-miR-320a-3p
- hsa-miR-320b
- hsa-miR-324-5p
- hsa-miR-335-5p
- hsa-miR-34a-5p
- hsa-miR-484
- hsa-miR-559
- hsa-miR-615-3p
- hsa-miR-661
- hsa-miR-877-3p
- hsa-miR-98-5p
- hsa-miR-99b-3p
